Gene set: hsa-miR-3124-3p
Species: Homo sapiens
Database: Harmonizome dataset TargetScan Predicted Conserved microRNA Targets
Link: http://www.targetscan.org/cgi-bin/targetscan/vert_70/targetscan.cgi?mirg=hsa-miR-3124-3p
Set type: microRNA
Association: target gene-microRNA associations predicted using conserved miRNA seed sequences
Measurement: association by computational motif search

Genes (476):
ST18 SLC41A2 SORL1 ING5 BAZ1A ATF2 TYW5 ST8SIA3 TFDP2 HEPACAM2 PABPN1 IL7R RBM41 NRXN1 L1CAM BNIP2 HOXC9 CXCR1 HERPUD1 ATP8A2 BCL2L2-PABPN1 AAK1 PEAK1 WNK1 PIP5K1A
PANX3 ESRP2 PRELID3A BMP6 SERTAD2 SF3B2 DNAJB12 GAB3 CPEB2 GID8 ZNF226 IQGAP1 BIRC6 FLVCR1 SASS6 SORCS1 CNGB1 MEOX2 TANC2 FTSJ1 GOPC RELL1 COMMD8 MYOCD CFAP97D1
UBE2QL1 ADGRL4 ACSM2B WDR26 ANKRD28 NRG3 XPC HORMAD2 CABP7 AGO4 CEP170B SMG7 GTF3C3 PEPD EVA1A PPARGC1A HRG SLC22A23 HMGXB4 RBM11 AHCYL2 RIMS4 TIMMDC1 MGAM PPM1K
NLGN1 ESRRB HBEGF GAP43 MCFD2 WDCP THBS3 ACSM2A SERPINB13 LMO4 RASSF8 CCNYL1 YIPF5 PRDM6 SGCB RBM33 IL13RA1 INTS6 PABPC1 PAIP2 HOXB9 TCF20 TMEM95 MPPED2 UNC5B
ZFHX3 PBX4 RALGAPB KIAA1191 CREM ZFAND3 GOSR2 TRIM67 CLEC1A DLX6 COCH NEO1 PDPN STXBP4 DPP10 ELAPOR2 PROM1 GPATCH4 TTI1 MTFR1L SUZ12 ZNF615 ZC3H10 TRABD2B PPFIBP2
VPS37D PSMC3IP SKP1 SPRTN TRAF3 PGGT1B BTG1 N4BP1 XKR8 NIPAL1 SMOC1 RASD1 FOXE1 MEX3C CBX6 SET MKNK1 SBSPON STEAP4 GPR156 U2SURP LY75-CD302 CD302 METAP2 NIFK
FOXO1 TOB2 NKX2-1 ATP6V1A PAPLN ADRB1 CAVIN1 DCAF5 TPCN1 SULF1 PDGFRB FREM2 MESD EPHB2 PAX1 HSPA4L RBIS DPP9 SUSD4 EEF1A1 AFG2A TNRC6B ZNF609 XK WDR76
FAM131A C20orf202 DPYSL3 EEF1AKMT2 PPP1R12A SFXN2 SAR1A RTN4RL1 ATP6V1C2 TSPAN31 ERN2 TMEM132D RBMX2 ZFC3H1 ZDHHC3 WWC1 ELAVL4 SAXO6 KDM2A HERPUD2 NDC1 GSK3B POGZ SRSF10 STK24
SMARCC2 POU2F2 UTRN PDCD7 RNF207 POFUT1 LZTS3 ARFGEF3 CD59 TRAK1 MN1 TRIM39 ASIC1 LMOD1 C16orf82 P2RY6 TDRKH CLDN2 KCTD9 SAMD12 FAM120C LDLRAD3 CBFA2T2 EI24 LURAP1
CLDN19 RAB15 STX2 RBM7 EYA4 LHX6 IKZF2 HNRNPA3 ACVR2B ETV6 CYLD AMMECR1 CDK12 PPP1R10 ZNF618 TRAPPC8 CDK13 CD28 PAX7 THAP3 LGI2 ATXN7L1 KPNA4 NEUROD2 ST3GAL5
CA3 TXNDC15 EEIG2 INSIG2 CEMIP2 PKNOX2 AQP11 IRF2BP2 MFNG DIXDC1 YKT6 SH3RF2 CHD3 TMED10 CLCN5 FAM110B HDX SMG5 ZNF281 HMGB3 PIK3IP1 VAPA DIP2B ZNF322 SCN3B
L3MBTL4 TNFAIP8L2-SCNM1 SCNM1 LASP1 PPT1 CYTH3 ASAP3 KALRN MCOLN2 INO80C CDS2 TMEM178B LANCL3 SPTY2D1 PDK3 CNIH1 LRATD2 DDX6 NCOR2 SLC4A9 CELSR2 CD93 BLTP3A GTPBP2 ZXDB
MRTFB LINC03122 KCNC4 FOXO3 SOCS7 RAPGEF5 PDS5A DLGAP2 KLHL18 KCTD20 MBTD1 TTC28 IL2RA CRY2 ZBTB8A STAC2 CPEB3 XIAP CNOT2 HNRNPA2B1 CCNY RNF149 GRAMD2B ARK2C CNBP
GPR173 ATG7 ABCF1 DOT1L RAPGEFL1 FIGN C1GALT1 SMIM12 UBQLN2 ARCN1 ENPEP TRIM44 MSRB3 GINS4 ILF3 CACNA1E PDCD11 SLC7A14 GABRA4 ZNHIT6 SLAIN2 SYT11 BMERB1 XYLB TMEM51
LCORL CD300LG DPYSL5 H2AX SHE ZNF385A GOLT1B ADAT1 LARP4 PLPP3 FCHSD1 UNC13A PYGO2 TFE3 MUC15 TTPAL PRKCA DNAJC15 RBM14 BBC3 NEMP1 KIF3A SH3TC2 PCDH17 TAF8
ATRN LPP CD2BP2 STAM USP12 SDK1 B3GAT1 FURIN PHIP PRICKLE2 CHIC1 CPEB4 PDE5A INO80D PXN RBM20 TMEM242 METTL8 PGAP1 KDM7A FBXO21 TCAF1 ZNF652 RC3H1 JADE1
TPD52 ATP11C EFNA5 PHLPP2 FBXO45 CSNK1G1 KMT2D SMG1 FZD1 TRIQK RBBP4 LCOR TSC1 MTDH PURA ZBTB21 HIPK2 FLT1 APOOL FAT3 C1orf21 PKP1 FAM219A WDR37 RLIM
SH3BGRL2 USP31 COX15 PRKAA2 EVI5 ATXN7L3 ZC3H12C RAB3B TLCD4 WDFY1 LRRC55 H6PD LUZP1 EPB41L5 NRIP3 SP4 TMOD2 MAP3K13 PTGER3 PLEKHA6 EXOC5 HIC2 COL5A1 PAIP2B ANKRD50
TAP2 DESI2 TYW3 ANTXR2 VPS53 TRERF1 MOB1B RND2 BNC2 CBX5 NOTCH2NLA SORBS1 ADARB2 KLHL24 LMLN MTR ZNF106 RIMKLA SYNPO2 PRRC2B DCTN5 PTPRT SP1 NFASC SLC38A1
REPS2
